hsa-miR-20b-5p
Homo sapiens, Harmonizome dataset MiRTarBase microRNA Targets

Link: http://mirtarbase.mbc.nctu.edu.tw/php/detail.php?mirtid=MIRT000497
Set type: microRNA
Association: target gene-microRNA associations from low-throughput or high-throughput microRNA targeting studies
Measurement: association by data aggregation

Genes (17):
- HDGF (heparin binding growth factor)
- HIPK3 (homeodomain interacting protein kinase 3)
- STAT3 (signal transducer and activator of transcription 3)
- PPARG (peroxisome proliferator activated receptor gamma)
- HIF1A (hypoxia inducible factor 1 subunit alpha)
- MYLIP (myosin regulatory light chain interacting protein)
- ESR1 (estrogen receptor 1)
- BAMBI (BMP and activin membrane bound inhibitor)
- NFATC2IP (nuclear factor of activated T cells 2 interacting protein)
- VEGFA (vascular endothelial growth factor A)
- EFNB2 (ephrin B2)
- CDKN1A (cyclin dependent kinase inhibitor 1A)
- MUC17 (mucin 17, cell surface associated)
- ARID4B (AT-rich interaction domain 4B)
- CRIM1 (cysteine rich transmembrane BMP regulator 1)
- PSD3 (pleckstrin and Sec7 domain containing 3)
- EPHB4 (EPH receptor B4)
